Polyneuropathy-hearing loss-ataxia-retinitis pigmentosa-cataract syndrome
Homo sapiens, Orphanet rare diseases and associated genes

A rare neurologic syndrome with peripheral neuropathy characterized by polyneuropathy, hearing loss, ataxia, retinitis pigmentosa, and cataracts. Polyneuropathy presents with slowly progressive and often demyelinating sensorimotor neuropathy where pes cavus, decreased sensation and hyporeflexia may appear as early signs. Hearing loss is progressive, usually bilateral and presents with childhood/early adolescent-onset whereas patients develop retinis pigmentosa and cataracts (typically posterior subcapsular) often in early to mid-adulthood. Ataxia may manifest with gait instability/spasticity, dysarthria, intention tremor and dysmetria of the limbs. Additional clinical features may include tendon abnormalities, hyperreflexia, extensor plantar responses. Seizures and mild intellectual disability is reported in few patients.

Identifier: ORPHA:171848
Parent terms: is a Rare syndromic genetic deafness; is a Disorder of phospholipids, sphingolipids and fatty acids biosynthesis with peripheral nerves predominant involvement; is a Neurometabolic disease; is a Rare hereditary disease with peripheral neuropathy; is a Rare disorder with progressive generalized retinal disorder as a major feature

Associated genes (1):
- ABHD12 (abhydrolase domain containing 12, lysophospholipase): disease-causing germline mutation(s), PMID:20797687
